# megacolon

Organism: Rattus norvegicus
Source: Alliance of Genome Resources disease annotations
Evidence codes: IAGP association of genotype and phenotype

A colonic disease that is characterized by an abnormal dilation of the colon.

Associated genes (1):
- Ednrb (endothelin receptor type B): implicated, IAGP PMID:8570650

Further genes annotated to more specific terms (28):
Aebp2 Ihh Nrtn Ache Shh Kifbp Sox10 Hdac8 Gstm1 Ngfr Pink1 Gstm2 Mpz Ret Zeb2 Gdnf Wnt8b Ntrk1 Cd14 Erbb2 Edn3 Med24 Itgb1 Gfra1 Stx1a
Slc2a1 Kit Gstt1

Identifier: DOID:11372
Synonyms: dilatation of colon
Parent terms: is a colonic disease
Child terms with annotated genes: Hirschsprung's disease (29)
